# Macrophage, Ectocervix

Organism: Homo sapiens
Source: CellMarker 2.0
Tissue: Ectocervix
Condition: normal

Marker genes (1):
- HLA-DRA (major histocompatibility complex, class II, DR alpha): experiment (PMID 34156975)

Cell Ontology: CL:0000235
Papers: Distinct populations of antigen-specific tissue-resident CD8+ T cells in human cervix mucosa. JCI insight 2021 (PMID 34156975)
